GO term: negative regulation of retinoic acid biosynthetic process
Species: Homo sapiens
Database: Gene Ontology annotations
Description: Any process that stops, prevents or reduces the frequency, rate or extent of retinoic acid biosynthetic process.
Identifier: GO:1900053
Synonyms: down regulation of retinoic acid anabolic process; down-regulation of retinoic acid anabolic process; downregulation of retinoic acid anabolic process; inhibition of retinoic acid anabolic process; negative regulation of retinoic acid anabolic process
Parent terms: is a negative regulation of hormone metabolic process; is a negative regulation of isoprenoid metabolic process; is a negative regulation of vitamin metabolic process; is a negative regulation of lipid biosynthetic process; is a regulation of retinoic acid biosynthetic process
Regulates: negatively regulates retinoic acid biosynthetic process
Aspect: biological process
Evidence codes: IDA direct assay; IMP mutant phenotype

Genes annotated directly (2):
- AKR1C3 (aldo-keto reductase family 1 member C3): involved in, IDA PMID:21851338
- PRMT3 (protein arginine methyltransferase 3): involved in, IMP PMID:33495566
